Gene group: Neuraminidases (NEU)
Species: Homo sapiens
Database: HGNC gene groups
Description: Neuraminidase enzymes are glycoside hydrolase enzymes that cleave the glycosidic linkages of neuraminic acids. Neuraminidase enzymes are a large family, found in a range of organisms. The best-known neuraminidase is the viral neuraminidase, a drug target for the prevention of the spread of influenza infection. The viral neuraminidases are frequently used as antigenic determinants found on the surface of the influenza virus. Some variants of the influenza neuraminidase confer more virulence to the virus than others. Other homologues are found in mammalian cells, which have a range of functions. At least four mammalian sialidase homologues have been described in the human genome (see NEU1, NEU2, NEU3, NEU4).
Identifier: HGNC group 1649
Parent terms: subgroup of Glycoside hydrolase family

Members (4):
NEU1, NEU2, NEU3, NEU4
